Disease: autosomal dominant optic atrophy, classic form
Species: Homo sapiens
Database: GenCC gene-disease validity submissions
Identifier: MONDO:0008134

Genes (3):
- OPA1 (OPA1 mitochondrial dynamin like GTPase): definitive (autosomal dominant, Ambry Genetics); supportive (autosomal dominant, Orphanet) PMID:20301426
- DNM1L (dynamin 1L): supportive (autosomal dominant, Orphanet) PMID:28969390
- PPIB (peptidylprolyl isomerase B): supportive (autosomal dominant, Orphanet) PMID:41045073
